GAPDHP44
Homo sapiens, miEAA, miRTarBase mature

microRNAs (8):
- hsa-miR-3936
- hsa-miR-4747-3p
- hsa-miR-4749-3p
- hsa-miR-561-5p
- hsa-miR-676-5p
- hsa-miR-6795-3p
- hsa-miR-6826-3p
- hsa-miR-6887-3p
